Organism: Homo sapiens
Source: DIANA-TarBase v9

Targets supported by HITS-CLIP (61):
- AIG1 (androgen induced 1)
- BCAR1 (BCAR1 scaffold protein, Cas family member)
- BCR (BCR activator of RhoGEF and GTPase)
- C1orf21 (chromosome 1 open reading frame 21)
- CCDC184 (coiled-coil domain containing 184)
- CIT (citron rho-interacting serine/threonine kinase)
- COG6 (component of oligomeric golgi complex 6)
- COLGALT1 (collagen beta(1-O)galactosyltransferase 1)
- CSNK1A1 (casein kinase 1 alpha 1)
- DBNDD2 (dysbindin domain containing 2)
- DLL4 (delta like canonical Notch ligand 4)
- DOCK4 (dedicator of cytokinesis 4)
- DROSHA (drosha ribonuclease III)
- DSCAM (DS cell adhesion molecule)
- DST (dystonin)
- ENG (endoglin)
- FAT3 (FAT atypical cadherin 3)
- FN1 (fibronectin 1)
- FRY (FRY microtubule binding protein)
- GARRE1 (granule associated Rac and RHOG effector 1)
- GRB10 (growth factor receptor bound protein 10)
- HACL1 (2-hydroxyacyl-CoA lyase 1)
- HEATR6 (HEAT repeat containing 6)
- HECTD4 (HECT domain E3 ubiquitin protein ligase 4)
- HHIP (hedgehog interacting protein)
- HNRNPK (heterogeneous nuclear ribonucleoprotein K)
- HOOK1 (hook microtubule tethering protein 1)
- HSPA1A (heat shock protein family A (Hsp70) member 1A)
- IKZF4 (IKAROS family zinc finger 4)
- LRRN3 (leucine rich repeat neuronal 3)
- M6PR (mannose-6-phosphate receptor, cation dependent)
- MEF2A (myocyte enhancer factor 2A)
- NAP1L4 (nucleosome assembly protein 1 like 4)
- NHS (NHS actin remodeling regulator)
- PAK1 (p21 (RAC1) activated kinase 1)
- PCNP (PEST proteolytic signal containing nuclear protein)
- PRMT2 (protein arginine methyltransferase 2)
- PRPF19 (pre-mRNA processing factor 19)
- PTEN (phosphatase and tensin homolog)
- RAPGEF4 (Rap guanine nucleotide exchange factor 4)
- RBFOX2 (RNA binding fox-1 homolog 2)
- RBSN (rabenosyn, RAB effector)
- RGS5 (regulator of G protein signaling 5)
- SELENBP1 (selenium binding protein 1)
- SERPING1 (serpin family G member 1)
- SEZ6L (seizure related 6 homolog like)
- SLC9A6 (solute carrier family 9 member A6)
- SNAP29 (synaptosome associated protein 29)
- SYS1-DBNDD2 (SYS1-DBNDD2 readthrough (NMD candidate))
- TANC2 (tetratricopeptide repeat, ankyrin repeat and coiled-coil containing 2)
- TENM3 (teneurin transmembrane protein 3)
- TIMP4 (TIMP metallopeptidase inhibitor 4)
- TOB2 (transducer of ERBB2, 2)
- TRAPPC10 (trafficking protein particle complex subunit 10)
- TTC21B (tetratricopeptide repeat domain 21B)
- TXNIP (thioredoxin interacting protein)
- UCP2 (uncoupling protein 2)
- WASHC5 (WASH complex subunit 5)
- ZDHHC23 (zDHHC palmitoyltransferase 23)
- ZFP36L2 (ZFP36 like 2 zinc finger CCCH-type)
- ZNF569 (zinc finger protein 569)

microRNA: hsa-miR-3085-3p
